# latex allergy

Organism: Danio rerio
Source: Alliance of Genome Resources disease annotations
Evidence codes: IEA electronic annotation

An allergic disease that is triggered by latex.

Associated genes (5):
- mhc2dcb (major histocompatibility complex class II DCB gene): implicated via orthology, IEA based on HLA-DQB1 (Hsa), HLA-DRB1 (Hsa)
- mhc2dbb (major histocompatibility complex class II DBB gene): implicated via orthology, IEA based on HLA-DQB1 (Hsa), HLA-DRB1 (Hsa)
- mhc2dab (major histocompatibility complex class II DAB gene): implicated via orthology, IEA based on HLA-DQB1 (Hsa), HLA-DRB1 (Hsa)
- mhc2dgb (major histocompatibility complex class II DGB gene): implicated via orthology, IEA based on HLA-DQB1 (Hsa), HLA-DRB1 (Hsa)
- mhc2d8.45b1 (major histocompatibility complex class II d8.45b1): implicated via orthology, IEA based on HLA-DQB1 (Hsa), HLA-DRB1 (Hsa)

Identifier: DOID:0060532
Synonyms: latex allergies; Latex Hypersensitivities; Latex Hypersensitivity; Natural Rubber Latex Allergy; Rubber Allergies; Rubber Allergy
Parent terms: is a allergic disease
